microRNA set: mir-147
Organism: Rattus norvegicus
Source: miEAA, miRBase Family precursor

microRNAs (1):
- rno-mir-147
